17899370-Table1
Homo sapiens, Harmonizome dataset GeneSigDB Published Gene Signatures

Study: PMID:17899370
Link: http://genesigdb.org/genesigdb/signaturedetail.jsp?signatureId=17899370-Table1
Set type: PubMedID
Association: gene-PubMedID associations by PubMedID of publication reporting gene signature
Measurement: association by data aggregation

Genes (35):
- TNNI2 (troponin I2, fast skeletal type)
- RPS12 (ribosomal protein S12)
- RGPD5 (RANBP2 like and GRIP domain containing 5)
- AKR1C1 (aldo-keto reductase family 1 member C1)
- CANX (calnexin)
- SYNGR3 (synaptogyrin 3)
- SNRNP70 (small nuclear ribonucleoprotein U1 subunit 70)
- CDK1 (cyclin dependent kinase 1)
- GRM7 (glutamate metabotropic receptor 7)
- CLOCK (clock circadian regulator)
- IMPDH1 (inosine monophosphate dehydrogenase 1)
- DDX42 (DEAD-box helicase 42)
- CSF2 (colony stimulating factor 2)
- SPP1 (secreted phosphoprotein 1)
- SERPINF1 (serpin family F member 1)
- ASNS (asparagine synthetase (glutamine-hydrolyzing))
- SSPN (sarcospan)
- AQP7 (aquaporin 7)
- TAPBP (TAP binding protein)
- WARS1 (tryptophanyl-tRNA synthetase 1)
- MAPK4 (mitogen-activated protein kinase 4)
- MATK (megakaryocyte-associated tyrosine kinase)
- SF3B2 (splicing factor 3b subunit 2)
- PTPRD (protein tyrosine phosphatase receptor type D)
- PDE7B (phosphodiesterase 7B)
- EPHB4 (EPH receptor B4)
- CTSL (cathepsin L)
- CHAF1A (chromatin assembly factor 1 subunit A)
- EEF1A1 (eukaryotic translation elongation factor 1 alpha 1)
- TJP1 (tight junction protein 1)
- CEP250 (centrosomal protein 250)
- GLB1 (galactosidase beta 1)
- PES1 (pescadillo ribosomal biogenesis factor 1)
- TSPAN31 (tetraspanin 31)
- GNAQ (G protein subunit alpha q)
